# SERUM THYROID-STIMULATING HORMONE LEVELS

Organism: Homo sapiens
Source: Enrichr library GWAS Catalog 2025
Set type: genes mapped to variants associated with a trait
Resource: https://www.ebi.ac.uk/gwas

Genes (24):
- AAK1 (AP2 associated kinase 1)
- ABO (ABO, alpha 1-3-N-acetylgalactosaminyltransferase and alpha 1-3-galactosyltransferase)
- ANP32B (acidic nuclear phosphoprotein 32 family member B)
- CAPZB (capping actin protein of muscle Z-line subunit beta)
- CDK14 (cyclin dependent kinase 14)
- CREB5 (cAMP responsive element binding protein 5)
- DUSP10 (dual specificity phosphatase 10)
- FOXE1 (forkhead box E1)
- IGFBP5 (insulin like growth factor binding protein 5)
- ITGA1 (integrin subunit alpha 1)
- LYN (LYN proto-oncogene, Src family tyrosine kinase)
- MAF (MAF bZIP transcription factor)
- MICOS10 (mitochondrial contact site and cristae organizing system subunit 10)
- NBL1 (NBL1, DAN family BMP antagonist)
- NRG1 (neuregulin 1)
- PDE8B (phosphodiesterase 8B)
- TCEA2 (transcription elongation factor A2)
- TGS1 (trimethylguanosine synthase 1)
- THBS4 (thrombospondin 4)
- TMEM68 (transmembrane protein 68)
- VWC2 (von Willebrand factor C domain containing 2)
- WWOX (WW domain containing oxidoreductase)
- XKR4 (XK related 4)
- XPA (XPA, DNA damage recognition and repair factor)
